Organism: Homo sapiens
Source: Comparative Toxicogenomics Database

Marker or mechanism genes (6):
- CLN6 (CLN6 transmembrane ER protein): PMID 23516525
- GSK3B (glycogen synthase kinase 3 beta): PMID 23516525
- MAPK1 (mitogen-activated protein kinase 1): PMID 23516525
- MAPK3 (mitogen-activated protein kinase 3): PMID 23516525
- STX6 (syntaxin 6): PMID 23516525
- SYP (synaptophysin): PMID 23516525

Disease: Ceroid Lipofuscinosis, Neuronal, 6
Identifier: MESH:C566627
